POU6F2 (POU class 6 homeobox 2)
Homo sapiens, ChEA3 tissue library, breast

Content: genes co-expressed with the factor in samples of this tissue

Co-expressed genes (300):
CT476828.21, CT476828.5, DPY19L2P2, CT476828.20, RP11-74M13.4, RP11-10O17.1, LRRTM4, RP5-1000K24.2, ZNF670-ZNF695, CAPS2, RP11-308D16.2, SCRN3, C4orf36, AL023806.1, SPP2, AC008072.1, RP11-455G16.1, SERTAD4BP, GADL1, HERC2P5, IGFL4, FYB2, RP11-47I22.4, EPS15P1, HERC2P8,
KIR3DX1, LINC02898, ALG11, FAM169BP, STK33, PCDHA4, MED9, CDH8, ROCK1P1, PATE4, NDP, REXO1L1P, HTN3, TPH2, MAB21L3, GLIPR1L2, L2HGDH, GNRHR2, AF111168.1, GALR1, CECR7, ZKSCAN3, CCNYL2, CDKL5, PATE2,
EPPIN, ADGRE4P, ZC3H11D, AC009060.1, AL590235.1, CYP11A1, CCT6B, MCF2L2, GOLGA6L22, CHRNA7, GSG1, EYS, HERC2P4, PGM5P2, PARP15, AC073333.1, CCDC125, EPB41L4A, ACBD7, RP11-484L7.2, C13orf42, REDIC1, ATP10B, RDH16, RP11-169L17.3,
ITGB3BP, EFCAB12, CDC27P3, RP11-536C10.3, RP11-526A4.1, UGT2A1, C1QTNF9, SSBP2, AKR1B15, AC007326.1, TOGARAM2, SHISA9, C4BPB, ADGRF5P1, TEX35, UNC80, KLRD1, AL136097.1, DNAH9, TMEM182, AC017081.1, AC017081.3, SLC4A5, RASEF, GRAMD4P3,
EFCAB3, AL023875.1, HHLA1, CYB5R4, ELOA3P, PPP5D1P, HTN1, NEDD4, ABCC9, ORC4, DUX4L19, TCAF2, GOLGA6L2, TMEM212, CSMD1, FSIP2, XKR9, WDPCP, RILPL2, TCF21, SLFN12L, OLA1P3, AC008132.13, DNAAF4, CES3,
CFAP221, INO80C, GYG2P1, CACNB4, CCDC90B, AC009299.4, TTC34, ABHD12B, C12orf60, HHLA2, ZNF471, CFAP92, MYLK3, KIAA1328, CYB5R5, FAM241A, MZB1, FGF13, PACRGL, TPRXL, AC004813.1, ACOT11, KLHL33, RP11-153M7.3, MTRFR,
HECW1, NOX5, RP11-104H15.12, TMC2, SULT1B1, CDC27P1, ATP9B, ZNF493, HTRA4, ZSCAN5A, CDKL3, COL28A1, KCNV1, CYP3A5, NPAP1, NPAP1P3, LDHAL6CP, CTD-2311M21.2, MYOM3, KIAA2012, ANKRD20A19P, CECR2, IZUMO1, ASB3, ASTN2,
ANKRD36BP2, MOSPD2, DNAL1, FAM135B, ZNF519, PPIP5K2, CTD-3006G17.2, RTKN2, ERVW-1, SLC6A20, RP11-749H20.3, HYAL4, FAM228B, BX004987.1, SULT1C5P, AC109486.1, CCDC122, ALG9, AC079753.4, FAM47E, OR7E94P, SLC38A6, TCTN1, RP11-111M22.2, COL20A1,
CFAP69, NPHP1, KSR2, PAAF1, PIGP, CA5A, CRYBB2P1, AC008810.1, AL135745.1, BCO2, CABP1, SAG, ZNF429, WDR31, KPNA5, ZNF774, FAM106A, AGBL4, BLOC1S6, VENTX, SLC44A3-AS1, DCDC1, SLC27A5, USP33, LPAL2,
POLR1HASP, GTF2IP7, LINC00680, CMSS1, RP11-798K23.3, WTIP, ACSM2A, APOL4, ZFPM2, UGT8, CHST6, MRPS5, ARHGAP22, SULT1C2, SMIM31, AP002962.1, ZNF674, NOS1, CORIN, NUGGC, CCDC144A, SLC7A14, CCDC30, OPHN1, AC068279.3,
ONECUT3, SLC14A2, THAP6, OR7A5, SCN3B, PKD1L2, GSTO2, PCSK5, LCLAT1, RP1-274L7.4, XKR4, SFTPB, ZNF440, ZNF445, SHC4, FBXO48, CASP10, FGGY, RP11-307A17.2, HLA-L, KCNE1, CTCFL, RP11-12A20.6, CSPG4P12, ANXA13,
TMEM236, STK3, PDE10A, VWA3B, MYLK4, FAM153B, CCDC169, NAV3, ELOC, RP11-460E7.8, EFCAB11, AC008565.1, FAM197Y8, ZNF506, C5AR2, DNAH11, MTO1, RPL23AP82, HYKK, AGBL1, LECT2, SCART1, CT47A12, ZNF850, KATNAL2
